# GO0006610 ribosomal protein import into nucleus

Organism: Mus musculus
Source: miEAA, miRWalk GO mature

microRNAs (4):
- mmu-miR-136-5p
- mmu-miR-15a-5p
- mmu-miR-17-5p
- mmu-miR-26a-5p
